# TPR

Organism: Homo sapiens
Source: Enrichr library huMAP
Set type: proteins that physically interact with the named protein or belong to its complex
Resource: http://proteincomplexes.org/

Genes (48):
- ACIN1 (apoptotic chromatin condensation inducer 1)
- CDC5L (cell division cycle 5 like)
- CDC73 (cell division cycle 73)
- CDK12 (cyclin dependent kinase 12)
- CPSF6 (cleavage and polyadenylation specific factor 6)
- DDX17 (DEAD-box helicase 17)
- DDX23 (DEAD-box helicase 23)
- DDX46 (DEAD-box helicase 46)
- DDX5 (DEAD-box helicase 5)
- DHX15 (DEAH-box helicase 15)
- DHX9 (DExH-box helicase 9)
- EFTUD2 (elongation factor Tu GTP binding domain containing 2)
- EIF2S2 (eukaryotic translation initiation factor 2 subunit beta)
- HNRNPM (heterogeneous nuclear ribonucleoprotein M)
- IPO7 (importin 7)
- KHDRBS1 (KH RNA binding domain containing, signal transduction associated 1)
- KPNB1 (karyopherin subunit beta 1)
- PRPF19 (pre-mRNA processing factor 19)
- PRPF31 (pre-mRNA processing factor 31)
- PRPF40A (pre-mRNA processing factor 40A)
- PRPF8 (pre-mRNA processing factor 8)
- PSIP1 (PC4 and SRSF1 interacting protein 1)
- PUF60 (poly(U) binding splicing factor 60)
- RANBP2 (RAN binding protein 2)
- RBM25 (RNA binding motif protein 25)
- RBM39 (RNA binding motif protein 39)
- RUVBL1 (RuvB like AAA ATPase 1)
- SART1 (spliceosome associated factor 1, recruiter of U4/U6.U5 tri-snRNP)
- SF3A1 (splicing factor 3a subunit 1)
- SF3A3 (splicing factor 3a subunit 3)
- SF3B1 (splicing factor 3b subunit 1)
- SF3B2 (splicing factor 3b subunit 2)
- SF3B3 (splicing factor 3b subunit 3)
- SNRNP200 (small nuclear ribonucleoprotein U5 subunit 200)
- SNRNP40 (small nuclear ribonucleoprotein U5 subunit 40)
- SNRPD1 (small nuclear ribonucleoprotein D1 polypeptide)
- SNRPD2 (small nuclear ribonucleoprotein D2 polypeptide)
- SNU13 (small nuclear ribonucleoprotein 13)
- SRRM2 (serine/arginine repetitive matrix 2)
- SRRT (serrate, RNA effector molecule)
- SRSF11 (serine and arginine rich splicing factor 11)
- SRSF5 (serine and arginine rich splicing factor 5)
- SRSF6 (serine and arginine rich splicing factor 6)
- SRSF7 (serine and arginine rich splicing factor 7)
- TCERG1 (transcription elongation regulator 1)
- THOC2 (THO complex subunit 2)
- U2SURP (U2 snRNP associated SURP domain containing)
- WBP11 (WW domain binding protein 11)
